Ehlers-Danlos syndrome classic-like 3
Homo sapiens, Rat Genome Database disease ontology annotations

This disease is an autosomal dominant connective tissue disorder characterized by joint hypermobility and frequent joint dislocations, atrophic scarring, prolonged bleeding time, and age-related aortic dilatation and rupture.

Identifier: DOID:9003822
Synonyms: EDSCLL3; EHLERS-DANLOS SYNDROME, CLASSIC-LIKE, 3; Ehlers-Danlos syndrome classic-like type 3
Parent terms: is a Ehlers-Danlos syndrome
Evidence codes: IAGP association of genotype and phenotype

Genes annotated directly (1):
- THBS2 (thrombospondin 2): IAGP from ClinVar PMID:25741868 | susceptibility, IAGP from OMIM
